Organism: Homo sapiens
Source: Harmonizome dataset GO Biological Process Annotations 2023
Set type: biological process
Association: gene-biological process associations from curated gene annotations
Measurement: association by literature curation

Genes (15):
- ALG1 (ALG1 chitobiosyldiphosphodolichol beta-mannosyltransferase)
- ALG12 (ALG12 alpha-1,6-mannosyltransferase)
- ALG14 (ALG14 UDP-N-acetylglucosaminyltransferase subunit)
- ALG3 (ALG3 alpha-1,3- mannosyltransferase)
- ALG6 (ALG6 alpha-1,3-glucosyltransferase)
- ALG8 (ALG8 alpha-1,3-glucosyltransferase)
- ALG9 (ALG9 alpha-1,2-mannosyltransferase)
- DPAGT1 (dolichyl-phosphate N-acetylglucosaminephosphotransferase 1)
- DPM1 (dolichyl-phosphate mannosyltransferase subunit 1, catalytic)
- DPM2 (dolichyl-phosphate mannosyltransferase subunit 2, regulatory)
- DPM3 (dolichyl-phosphate mannosyltransferase subunit 3, regulatory)
- MPDU1 (mannose-P-dolichol utilization defect 1)
- NUS1P3 (NUS1 pseudogene 3)
- PDCD6 (programmed cell death 6)
- SRD5A3 (steroid 5 alpha-reductase 3)

Gene list: dolichol metabolic process
The chemical reactions and pathways involving dolichols, any 2,3-dihydropolyprenol derived from four or more linked isoprene units. (Gene Ontology, GO_0019348)
Link: http://amigo.geneontology.org/amigo/term/GO_0019348
